rno-miR-206-5p
Rattus norvegicus, miRDB v6.0

Method: targets predicted by MirTarget, scored from 50 to 100; a score above 80 is most likely real

Predicted targets, score 80 to 90 (52):
- Abi1 (abl-interactor 1)
- Adgrg2 (adhesion G protein-coupled receptor G2)
- Alcam (activated leukocyte cell adhesion molecule)
- Alg14 (ALG14, UDP-N-acetylglucosaminyltransferase subunit)
- Ank3 (ankyrin 3)
- Asah2 (N-acylsphingosine amidohydrolase 2)
- B3galt2 (Beta-1,3-galactosyltransferase 2)
- Bcap29 (B-cell receptor-associated protein 29)
- Bivm (basic, immunoglobulin-like variable motif containing)
- Bnc2 (basonuclin zinc finger protein 2)
- Bnip3 (BCL2 interacting protein 3)
- Bnip3l (BCL2 interacting protein 3 like)
- Camta1 (calmodulin binding transcription activator 1)
- Crebrf (CREB3 regulatory factor)
- Crebzf (CREB/ATF bZIP transcription factor)
- Cul5 (cullin 5)
- Dcdc2a (doublecortin domain containing 2a)
- Ghr (growth hormone receptor)
- Hoxc10 (homeo box C10)
- Hoxc4 (homeo box C4)
- Htr3a (5-hydroxytryptamine receptor 3A)
- Lrp12 (LDL receptor related protein 12)
- Mapk6 (mitogen-activated protein kinase 6)
- Mbnl3 (muscleblind-like splicing regulator 3)
- Mdfic (MyoD family inhibitor domain containing)
- Nap1l5 (nucleosome assembly protein 1-like 5)
- Nrip1 (nuclear receptor interacting protein 1)
- Pdzd8 (PDZ domain containing 8)
- Phospho2 (phosphatase, orphan 2)
- Pkp2 (plakophilin 2)
- Prkaa1 (protein kinase AMP-activated catalytic subunit alpha 1)
- Prkcb (protein kinase C, beta)
- Prom1 (prominin 1)
- Retreg1 (reticulophagy regulator 1)
- Rnf152 (ring finger protein 152)
- Satb1 (SATB homeobox 1)
- Sf3b1 (splicing factor 3b, subunit 1)
- Slc25a16 (solute carrier family 25 member 16)
- Slitrk1 (SLIT and NTRK-like family, member 1)
- Snph (syntaphilin)
- Spns3 (SPNS lysolipid transporter 3, sphingosine-1-phosphate)
- St7 (suppression of tumorigenicity 7)
- Susd4 (sushi domain containing 4)
- Tdg (thymine-DNA glycosylase)
- Tlk2 (tousled-like kinase 2)
- Tmeff1 (transmembrane protein with EGF-like and two follistatin-like domains 1)
- Tnpo1 (transportin 1)
- Ttc22 (tetratricopeptide repeat domain 22)
- Usp33 (ubiquitin specific peptidase 33)
- Usp48 (ubiquitin specific peptidase 48)
- Zdhhc21 (zDHHC palmitoyltransferase 21)
- Zfp280d (zinc finger protein 280D)

Predicted targets, score 90 to 100 (22):
Ankrd40, Ca1, Cdk19, Cpe, Cpne8, Eif3a, Gpcpd1, Gria4, Gtf2h2, Hectd2, Itfg1, Kat7, Kdm2b, Nudt9, Pgrmc2, Pitx2, Rab18, Scn11a, Slitrk4, Thbs2, Ube2g1, Vps37b
